Organism: Homo sapiens
Source: Harmonizome dataset HPO Gene-Disease Associations
Set type: phenotype
Association: gene-phenotype associations by mapping disease genes to disease phenotypes
Measurement: association by data aggregation

Genes (35):
ZBTB18, AP3B1, PIK3CA, TRAPPC9, GNE, NALCN, PTPRF, SMC1A, ADNP, CCBE1, ORC4, MED12, KDM5C, IGF1R, MAN1B1, MMACHC, DPM1, SRCAP, HOXB1, IRX5, WDR19, PAX3, MID1, COG1, FBN1,
ADSL, NSUN2, ZC4H2, FLNA, TRPS1, KIF7, RAD21, SEC23A, ADAMTSL2, SATB2

Gene set: smooth philtrum
Flat skin surface, with no ridge formation in the central region of the upper lip between the nasal base and upper vermilion border. (Human Phenotype Ontology, HP_0000319)
Link: http://compbio.charite.de/hpoweb/showterm?id=HP:0000319
